GO0060351 cartilage development involved in endochondral bone morphogenesis
Mus musculus, miEAA, miRWalk GO mature

microRNAs (4):
- mmu-miR-149-5p
- mmu-miR-181a-5p
- mmu-miR-29a-3p
- mmu-miR-29b-3p
